Organism: Caenorhabditis elegans
Source: WormBase development annotations

Genes expressed at this stage (2):
- egl-27 (Egg-laying defective protein 27;GATA-type domain-containing protein): WBPaper00040986
- ref-1 (Regulator of fusion ref-1): WBPaper00040986

Life stage: 89 min post first-cleavage Ce
The time period encompassing the 89th minute post first cleavage at 20 Centigrade with respect to Sulston's lineage tree.
Identifier: WBls:0000200
Parent terms: is a occurrent; is a C. elegans life stage occurring during blastula embryo; part of blastula embryo Ce
